Therapeutic Target Database, clinical trial target

Drugs by highest clinical status
Phase 3: Streptokinase rectal suppository (modulator)
Investigative: Heberkinasa (modulator)

Function: This protein is not a protease, but it activates plasminogen by complexing with it. As a potential virulence factor, it is thought to prevent the formation of effective fibrin barriers around the site of infection, thereby contributing to the invasiveness of the cells.
Class: Staphylokinase streptokinase
Synonyms: skc; Streptokinase C
Gene: Stre-coc skc
Target: Streptococcus Streptokinase (Stre-coc skc)
